Disease: factor XIII, b subunit, deficiency of
Species: Homo sapiens
Database: GenCC gene-disease validity submissions
Identifier: MONDO:0013190

Genes (1):
- F13B (coagulation factor XIII B chain): moderate (autosomal recessive, Ambry Genetics); definitive (autosomal recessive, ClinGen) PMID:8324218 PMID:8639893; strong (autosomal recessive, Labcorp Genetics (formerly Invitae)) PMID:8324218 PMID:8639893; strong (autosomal recessive, PanelApp Australia) PMID:20331752 PMID:26247044
